# autosomal recessive nonsyndromic deafness 108

Organism: Caenorhabditis elegans
Source: Alliance of Genome Resources disease annotations
Evidence codes: IEA electronic annotation

An autosomal recessive nonsyndromic deafness that has material basis in homozygous mutation in the ROR1 gene on chromosome 1p31.

Associated genes (1):
- cam-1 (Tyrosine-protein kinase receptor cam-1): implicated via orthology, IEA based on ROR1 (Hsa)

Identifier: DOID:0080263
Synonyms: autosomal recessive deafness 108; DFNB108; HEARING LOSS, AUTOSOMAL RECESSIVE 108; ROR1-RELATED CONDITION
Parent terms: is a autosomal recessive nonsyndromic deafness
